# neurodegeneration with brain iron accumulation 5

Organism: Homo sapiens
Source: DISEASES (Jensen lab), knowledge channel; confidence from 1 to 5

A neurodegeneration with brain iron accumulation that has material basis in X-linked dominant inheritance of mutation in the WDR45 gene on chromosome Xp11.23.

Genes annotated directly (1):
- WDR45 (WD repeat domain 45): confidence 5, MedlinePlus

Identifier: DOID:0110739
Synonyms: BETA-PROPELLER PROTEIN-ASSOCIATED NEURODEGENERATION; BPAN; NBIA5; SENDA; STATIC ENCEPHALOPATHY OF CHILDHOOD WITH NEURODEGENERATION IN ADULTHOOD
Parent terms: is a X-linked dominant disease; is a neurodegeneration with brain iron accumulation
